Organism: Homo sapiens
Source: miEAA, NPInter mature

microRNAs (2):
- hsa-miR-299-3p
- hsa-miR-491-3p

microRNA set: NONHSAG001862
